Organism: Homo sapiens
Source: Gene Ontology annotations
Aspect: biological process
Evidence codes: IBA biological aspect of ancestor; IDA direct assay; IEA electronic annotation; IMP mutant phenotype; ISS sequence or structural similarity

Genes annotated directly (4):
- CLC (Charcot-Leyden crystal galectin): involved in, IMP PMID:17502455
- CCR2 (C-C motif chemokine receptor 2): involved in, ISS; IEA
- TNFRSF1B (TNF receptor superfamily member 1B): involved in, ISS (occurs in microglial cell; occurs in spleen; occurs in spleen; occurs in macrophage); IBA; IEA
- TRPM4 (transient receptor potential cation channel subfamily M member 4): involved in, IDA PMID:20656926

Further genes annotated to more specific terms (37):
- CD7 (CD7 molecule)
- TRAF2 (TNF receptor associated factor 2)
- CD55 (CD55 molecule (Cromer blood group))
- RSAD2 (radical S-adenosyl methionine domain containing 2)
- PRKCZ (protein kinase C zeta)
- FOXP3 (forkhead box P3)
- MAP3K7 (mitogen-activated protein kinase kinase kinase 7)
- XCL1 (X-C motif chemokine ligand 1)
- SECTM1 (secreted and transmembrane 1)
- IL1B (interleukin 1 beta)
- TBX21 (T-box transcription factor 21)
- DENND1B (DENN domain containing 1B)
- IL1R1 (interleukin 1 receptor type 1)
- MALT1 (MALT1 paracaspase)
- IL4 (interleukin 4)
- SLAMF1 (signaling lymphocytic activation molecule family member 1)
- IL6 (interleukin 6)
- CD81 (CD81 molecule)
- B2M (beta-2-microglobulin)
- NMU (neuromedin U)
- SMAD7 (SMAD family member 7)
- IL18 (interleukin 18)
- LILRB4 (leukocyte immunoglobulin like receptor B4)
- ARG1 (arginase 1)
- TNFSF4 (TNF superfamily member 4)
- BTLA (B and T lymphocyte associated)
- FZD5 (frizzled class receptor 5)
- TRAF6 (TNF receptor associated factor 6)
- IL18R1 (interleukin 18 receptor 1)
- HLA-A (major histocompatibility complex, class I, A)
- IFNB1 (interferon beta 1)
- TNFRSF14 (TNF receptor superfamily member 14)
- HFE (homeostatic iron regulator)
- IFNA2 (interferon alpha 2)
- HLA-F (major histocompatibility complex, class I, F)
- ARID5A (AT-rich interaction domain 5A)
- NLRP3 (NLR family pyrin domain containing 3)

GO term: regulation of T cell cytokine production
Any process that modulates the frequency, rate, or extent of T cell cytokine production.
Identifier: GO:0002724
Synonyms: regulation of T lymphocyte cytokine production; regulation of T-cell cytokine production; regulation of T-lymphocyte cytokine production
Parent terms: is a regulation of T cell mediated immunity; is a regulation of cytokine production involved in immune response
Regulates: regulates T cell cytokine production
Child terms with annotated genes: negative regulation of T cell cytokine production (13); positive regulation of T cell cytokine production (27); regulation of T-helper 2 cell cytokine production (12); regulation of T-helper 1 cell cytokine production (8)
